Curated Gene Ontology annotations of one organism
Evidence codes: IDA direct assay; IEP expression pattern

O-methyltransferase activity (molecular function, GO:0008171)
- BMT (Bergaptol O-methyltransferase): enables, IDA PMID:27252733
- COMT-S (Esculetin O-methyltransferase): enables, IDA PMID:30934718

S-adenosylmethionine-dependent methyltransferase activity (molecular function, GO:0008757)
- BMT: enables, IDA PMID:27252733
- COMT-S: enables, IDA PMID:30934718

coumarin biosynthetic process (biological process, GO:0009805)
- BMT: involved in, IDA PMID:27252733
- COMT-S: involved in, IDA PMID:30934718

response to UV (biological process, GO:0009411)
- COMT-S: involved in, IEP PMID:30934718

response to hydrogen peroxide (biological process, GO:0042542)
- COMT-S: involved in, IEP PMID:30934718

response to jasmonic acid (biological process, GO:0009753)
- BMT: involved in, IEP PMID:27252733

cytoplasm (cellular component, GO:0005737)
- BMT: located in, IDA PMID:27252733

Organism: Kitagawia praeruptora
